Organism: Homo sapiens
Source: Enrichr
Each entry lists genes read from a pathway figure of a published paper.

PMC5922346 F6: TBK1, IRF3, MLKL, TYK2, DDX60
PMC4233297 F2: NFAT5, FAS, BAX, CASP3, BRCA2, GATA4, MTOR, TLR4
PMC5700962 F9: APC, KIT, CDK4, PTEN, BRCA2, EGFR, SHE
PMC7316593 F8: APCS, IL33, CCL12, TSLP, IL13, CCL2
PMC5701083 F2: PFKFB3, EGF, APC, CDH1, SRF, F2, MAPK14
PMC7160326 F3: GSK3B, APC, DVL1, LRP6, LRP5, LRP4, WNT1
PMC2831232 F2: CD40, CD1D1, APC, TLR9, TNF, CD1D, TLR4
PMC5701508 F4: IL10, IL6, SOCS2, STAT1, STAT3, JAK2
PMC5701508 F8: NIN, LTBR, ERBB2, LTB, TNF, RELB
PMC5383353 F1: IRS1, IRS2, NRG1, NRG2, IRS4
PMC6321704 F1: IRF4, TRAF4, IRF3, TAB3, TAB2
PMC5702396 F1: BAX, PTEN, PDK1, MTOR, MDM2
PMC7595122 F1: GSDME, GSDMD, CASP9, BAX, CASP3, FADD, CASP1, BID
PMC5702680 F8: SMAD3, SMAD2, SMAD4, SMAD7, TGFBR2
PMC5702962 F1: STAT3, HGF, GAB1, RAC1, GRB2, MTOR, CDC42, RAF1
PMC5704042 F2: LYN, SRC, BAD, CDK2, FYN, GRB2, MTOR, JAK2
PMC5705532 F1: TLR2, IL10, STAT3, IGF1, MTOR, TLR4
PMC5705551 F1: BCR, CD86, CD4, APC, CD80, MTOR, FOXP3, PDC
PMC5705586 F3: SMAD3, SMAD2, SMAD4, SMAD7, TGFBR1
PMC5705614 F2: RHOA, APC, TAFAZZIN, RAC1, LPA, AMOT
PMC5705877 F1: DES, SMS-PS, CERK, SPHK2, SPHK1, SMS
PMC4716095 F1: RHEB, TSC2, TSC1, RICTOR, PDK1, MTOR, SGK1
PMC4222256 F8: PRR5, RHEB, MLST8, HPSE, TSC2, TSC1, RICTOR, MTOR
PMC5706558 F1: SET, SDS, ERBB2, MYC, GRB2, EGFR
PMC5707523 F1: FAS, TRADD, BAX, FADD, TNF, TRAF2
PMC5707548 F1: MDC1, RNF168, ATM, BRCA1, RNF8
PMC5708160 F1: GMPR, GMPS, ADO, ADA, APRT
PMC5709760 F9: TGFB1, SMAD3, SMAD2, SMAD4, IL17RB
PMC5710110 F3: SMAD3, ATF3, SMAD4, FOXG1, MYC, CDK1, E2F4
PMC7976584 F6: SMAD3, SMAD2, DACH1, SMAD4, MET, SNAI1
PMC5710802 F1: IL10, IL6, IRF3, CGAS, PQBP1
PMC7933466 F1: MAVS, SUCNR1, TBK1, KEAP1, IRF3, TLR3
PMC6476693 F1: IL4R, PPARA, STAT3, STAT6, CD36
PMC5711814 F2: WSB1, UCHL1, PTEN, RACK1, HIF1A, MTOR, MDM2
PMC6473547 F5: APP, MKKS, CDK5, MET, ADAM10
PMC5713906 F1: FOXC2, JAG2, IGFBP6, SMO, MYC, TWIST2, MUC5AC, GLI1
PMC5715262 F3: ATXN1L, CCND2, ATXN10, CCND1, DUX4, CIC
PMC5715373 F1: CD86, CD40, FAS, CD80, CD28, CTLA4
PMC5715491 F7: ZEB1, CDH2, CDH1, BAX, TWIST1
PMC5715835 F3: EOMES, CDX2, CDH1, NANOG, GATA3, TEAD4, LAT

Collection: PFOCR Pathways 2023
